Lung Agenesis
Homo sapiens, Rat Genome Database disease ontology annotations

Identifier: DOID:9000096
Synonyms: congenital lung agenesis; primary pulmonary hypoplasia; pulmonary agenesis; pulmonary hypoplasia; unilateral lobar pulmonary agenesis; unilateral lung agenesis
Parent terms: is a lung disease; is a Multiple Abnormalities
Child terms with annotated genes: tetraamelia syndrome 2 (1)
Evidence codes: EXP inferred from experiment; IAGP association of genotype and phenotype; IEP expression pattern; ISO sequence orthology

Genes annotated directly (24):
- MKS1 (MKS transition zone complex subunit 1): IAGP from ClinVar PMID:16415886
- RIT1 (Ras like without CAAX 1): IAGP from ClinVar PMID:25049390
- ARID1B (AT-rich interaction domain 1B): IAGP from ClinVar PMID:25741868
- TP63 (tumor protein p63): IAGP from ClinVar PMID:25741868
- CDK5RAP3 (CDK5 regulatory subunit associated protein 3): IAGP from ClinVar PMID:25741868
- MYOD1 (myogenic differentiation 1): IAGP from ClinVar PMID:25741868
- CDAN1 (codanin 1): IAGP from ClinVar PMID:25741868
- MIR429 (microRNA 429): EXP from CTD PMID:33048239
- MIR200C (microRNA 200c): EXP from CTD PMID:33048239
- AGO4 (argonaute RISC component 4): IAGP from ClinVar PMID:25741868
- SETD2 (SET domain containing 2, histone lysine methyltransferase): IAGP from ClinVar PMID:25741868
- XIAP (X-linked inhibitor of apoptosis): IAGP from ClinVar PMID:19398375
- EFNB2 (ephrin B2): EXP from CTD PMID:30106123
- NLRP3 (NLR family pyrin domain containing 3): IAGP from ClinVar PMID:25741868
- FBN1 (fibrillin 1): IAGP from ClinVar PMID:11875032
- SIX1 (SIX homeobox 1): IEP PMID:24528972; ISO PMID:21385574; ISO PMID:24528972
- NKX2-5 (NK2 homeobox 5): IAGP from ClinVar PMID:28492532
- FLNB (filamin B): IAGP from ClinVar PMID:16752402
- ASXL1 (ASXL transcriptional regulator 1): IAGP from ClinVar PMID:25741868
- MIR200A (microRNA 200a): EXP from CTD PMID:33048239
- AARS2 (alanyl-tRNA synthetase 2, mitochondrial): IAGP from ClinVar PMID:21549344; IAGP from ClinVar PMID:25741868
- ACTN2 (actinin alpha 2): IAGP from ClinVar PMID:28492532
- TBX4 (T-box transcription factor 4): IAGP from ClinVar; IAGP from ClinVar PMID:25741868
- EYA1 (EYA transcriptional coactivator and phosphatase 1): ISO PMID:24528972

Genes annotated directly: IAGP from ClinVar (5):
- CACNA1C (calcium voltage-gated channel subunit alpha1 C)
- COL2A1 (collagen type II alpha 1 chain)
- MYRF (myelin regulatory factor)
- TBX1 (T-box transcription factor 1)
- WNT4 (Wnt family member 4)

Further genes annotated to more specific terms (1):
RSPO2
